# Ichthyosiform Erythroderma, Corneal Involvement, Deafness

Organism: Rattus norvegicus
Source: Rat Genome Database disease ontology annotations
Evidence codes: ISO sequence orthology

Genes annotated directly (1):
- Ap1b1 (adaptor related protein complex 1 subunit beta 1): ISO from OMIM; ISO from ClinVar PMID:25741868

Identifier: DOID:9007169
Synonyms: AP1B1-RELATED DISORDER; Desmons syndrome; Ichthyosiform erythroderma, corneal involvement, and deafness; Keratitis-ichthyosis-deafness syndrome, autosomal recessive; Kid syndrome, autosomal recessive
Parent terms: is a autosomal recessive congenital ichthyosis 1; is a corneal dystrophy; is a Keratitis-Ichthyosis-Deafness Syndrome
